Organism: Homo sapiens
Source: Harmonizome dataset GeneRIF Biological Term Annotations
Set type: biological term
Association: gene-biological term associations from literature-supported statements describing functions of genes
Measurement: association by literature curation

Genes (25):
- TGFB2 (transforming growth factor beta 2)
- IDH1 (isocitrate dehydrogenase (NADP(+)) 1)
- HEY1 (hes related family bHLH transcription factor with YRPW motif 1)
- TGFB1 (transforming growth factor beta 1)
- CCN4 (cellular communication network factor 4)
- CDKN2A (cyclin dependent kinase inhibitor 2A)
- LGALS1 (galectin 1)
- EFNA5 (ephrin A5)
- MTAP (methylthioadenosine phosphorylase)
- CXCR4 (C-X-C motif chemokine receptor 4)
- IHH (Indian hedgehog signaling molecule)
- SIX3 (SIX homeobox 3)
- SDC2 (syndecan 2)
- IDH2 (isocitrate dehydrogenase (NADP(+)) 2)
- NR4A3 (nuclear receptor subfamily 4 group A member 3)
- COL2A1 (collagen type II alpha 1 chain)
- TGFB3 (transforming growth factor beta 3)
- FGF1 (fibroblast growth factor 1)
- EWSR1 (EWS RNA binding protein 1)
- EZR (ezrin)
- NCOA2 (nuclear receptor coactivator 2)
- EXT1 (exostosin glycosyltransferase 1)
- EXT2 (exostosin glycosyltransferase 2)
- AGER (advanced glycosylation end-product specific receptor)
- RUNX2 (RUNX family transcription factor 2)

Set: chondrosarcomas
A slowly growing malignant neoplasm derived from cartilage cells, occurring most frequently in pelvic bones or near the ends of long bones, in middle-aged and old people. Most chondrosarcomas arise de novo, but some may develop in a preexisting benign cartilaginous lesion or in patients with ENCHONDROMATOSIS. (Stedman, 25th ed). A malignant mesenchymal tumor arising from cartilage-forming tissues involving the bones. It affects middle-aged to elderly adults, and the pelvic bones, ribs, shoulder girdle, and long bones are the most common sites of involvement. Most chondrosarcomas arise de novo, but some may develop in a preexisting benign cartilaginous lesion. (Experimental Factor Ontology, EFO_0000333)
